Organism: Mus musculus
Source: Enrichr library MGI Mammalian Phenotype Level 4 2024
Set type: genes associated with a phenotype
Resource: http://www.informatics.jax.org/

Genes (18):
- Agbl5 (ATP/GTP binding protein-like 5)
- Arl2bp (ADP-ribosylation factor-like 2 binding protein)
- Cfap119 (cilia and flagella associated protein 119)
- Cfap44 (cilia and flagella associated protein 44)
- Cfap69 (cilia and flagella associated protein 69)
- Dnah2 (dynein, axonemal, heavy chain 2)
- Dnah8 (dynein, axonemal, heavy chain 8)
- Dnali1 (dynein, axonemal, light intermediate polypeptide 1)
- Eno4 (enolase 4)
- Fbxo24 (F-box protein 24)
- Lztfl1 (leucine zipper transcription factor-like 1)
- Neurl1a (neuralized E3 ubiquitin protein ligase 1A)
- Ppp1cc (protein phosphatase 1 catalytic subunit gamma)
- Septin4 (septin 4)
- Spag6 (sperm associated antigen 6)
- Tekt4 (tektin 4)
- Ttll9 (tubulin tyrosine ligase-like family, member 9)
- Ube2b (ubiquitin-conjugating enzyme E2B)

Set: Abnormal Sperm Fibrous Sheath Morphology MP:0030590
